Organism: Mus musculus
Source: Alliance of Genome Resources curated wild-type expression
Aspect: anatomical structure

Genes expressed here (64):
- Arfgap1 (ARF GTPase activating protein 1): (TS23, RNA in situ) PMID:21267068
- Bcl11b (B cell leukemia/lymphoma 11B): (TS26, immunohistochemistry) PMID:25511173; (TS24, immunohistochemistry) PMID:25511173
- Bglap: (TS23, RNA in situ) PMID:22547067
- Bglap2: (TS23, RNA in situ) PMID:22547067
- Bmp2: (TS23, RNA in situ) PMID:22547067
- Bmp4: (TS25, RNA in situ) PMID:10467942; (TS23, RNA in situ) PMID:22547067
- Bmp7: (TS23, RNA in situ) PMID:10467942
- Col19a1 (collagen, type XIX, alpha 1): (TS23, RNA in situ) PMID:21267068
- Dlx5 (distal-less homeobox 5): (TS23, RNA in situ) PMID:22547067
- Eif2b1 (eukaryotic translation initiation factor 2B, subunit alpha): (TS23, RNA in situ) PMID:21267068
- Ephb2 (Eph receptor B2): (TS28, knock-in reporter) PMID:23129351
- Fgf12 (fibroblast growth factor 12): (TS25, RNA in situ) PMID:11900978
- Fgf15 (fibroblast growth factor 15): (TS25, RNA in situ) PMID:11900978
- Fgf18 (fibroblast growth factor 18): (TS24, RNA in situ) PMID:11900978; (TS25, RNA in situ) PMID:11900978
- Fgf2 (fibroblast growth factor 2): (TS24, immunohistochemistry) PMID:9310332
- Fgf20 (fibroblast growth factor 20): (TS25, RNA in situ) PMID:11900978
- Fgf9 (fibroblast growth factor 9): (TS25, RNA in situ) PMID:11900978
- Fgfr1 (fibroblast growth factor receptor 1): (TS26, RNA in situ) PMID:10704861; (TS23, RNA in situ) PMID:10704861; 2 more
- Fgfr2 (fibroblast growth factor receptor 2): (TS23, RNA in situ) PMID:10704861; (TS23, RNA in situ) PMID:9310332; 6 more
- Fgfr3 (fibroblast growth factor receptor 3): (TS26, RNA in situ) PMID:10704861; (TS24, RNA in situ) PMID:10572038; 2 more
- Gli1 (GLI-Kruppel family member GLI1): (TS24, immunohistochemistry) PMID:30375332
- Gli2 (GLI-Kruppel family member GLI2): (TS23, RNA in situ) PMID:22547067
- Gli3 (GLI-Kruppel family member GLI3): (TS23, RNA in situ) PMID:22547067
- Grem1 (gremlin 1, DAN family BMP antagonist): (TS24, immunohistochemistry) PMID:30375332; (TS23, RNA in situ) PMID:21267068
- Ibsp (integrin binding sialoprotein): (TS25, RNA in situ) PMID:10467942; (TS25, RNA in situ) PMID:19489959; 2 more
- Igf1 (insulin-like growth factor 1): (TS26, RT-PCR) PMID:31397024
- Igf1r (insulin-like growth factor I receptor): (TS26, RT-PCR) PMID:31397024
- Ihh (Indian hedgehog): (TS23, RNA in situ) PMID:22547067
- Itgal (integrin alpha L): (TS26, RT-PCR) PMID:31397024
- Itm2a (integral membrane protein 2A): (TS26, RT-PCR) PMID:31397024
- Jkamp (JNK1/MAPK8-associated membrane protein): (TS26, RT-PCR) PMID:31397024
- Kmt2d (lysine (K)-specific methyltransferase 2D): (TS28, RNA in situ) PMID:31228576; (TS26, RNA in situ) PMID:31228576; 1 more
- Ltv1 (LTV1 ribosome biogenesis factor): (TS23, RNA in situ) PMID:21267068
- Mir1247 (microRNA 1247): (TS26, RT-PCR) PMID:31397024
- Mir153 (microRNA 153): (TS26, RT-PCR) PMID:31397024
- Mir3059 (microRNA 3059): (TS26, RT-PCR) PMID:31397024
- Mir3062 (microRNA 3062): (TS26, RT-PCR) PMID:31397024
- Mir346 (microRNA 346): (TS26, RT-PCR) PMID:31397024
- Mir370 (microRNA 370): (TS23, RNA in situ) PMID:23399934
- Mir431 (microRNA 431): (TS26, RT-PCR) PMID:31397024
- Mir434 (microRNA 434): (TS26, RT-PCR) PMID:31397024
- Mir673 (microRNA 673): (TS26, RT-PCR) PMID:31397024
- Mir92-1 (microRNA 92-1): (TS26, RT-PCR) PMID:31397024
- Mir92-2 (microRNA 92-2): (TS26, RT-PCR) PMID:31397024
- Msx2 (msh homeobox 2): (TS23, RNA in situ) PMID:22547067
- Myc (Myc proto-oncogene, bHLH transcription factor): (TS23, RNA in situ) PMID:21267068
- Nog (noggin): (TS23, RNA in situ) PMID:22547067
- Panx3 (pannexin 3): (TS23, RNA in situ) PMID:21267068
- Phospho1 (phosphatase, orphan 1): (TS23, RNA in situ) PMID:21267068
- Ptch1 (patched 1): (TS23, RNA in situ) PMID:22547067
- Ptk2 (PTK2 protein tyrosine kinase 2): (TS26, RT-PCR) PMID:31397024
- Runx2 (runt related transcription factor 2): (TS26, immunohistochemistry) PMID:25511173; (TS23, RNA in situ) PMID:22547067; 1 more
- Smad1 (SMAD family member 1): (TS23, immunohistochemistry) PMID:22547067
- Smad5 (SMAD family member 5): (TS23, immunohistochemistry) PMID:22547067
- Smad9 (SMAD family member 9): (TS23, immunohistochemistry) PMID:22547067
- Smoc1 (SPARC related modular calcium binding 1): (TS26, RT-PCR) PMID:31397024
- Sp7 (Sp7 transcription factor 7): (TS23, immunohistochemistry) PMID:34878091; (TS24, immunohistochemistry) PMID:30375332
- Sparc (secreted acidic cysteine rich glycoprotein): (TS24, RNA in situ) PMID:10572038
- Spp1 (secreted phosphoprotein 1): (TS23, RNA in situ) PMID:9310332; (TS26, RNA in situ) PMID:9310332; 5 more
- Tcf12 (transcription factor 12): (TS23, RNA in situ) PMID:34878091; (TS28, RNA in situ) PMID:34878091
- Tgfbi (transforming growth factor, beta induced): (TS23, RNA in situ) PMID:10913330
- Tnn (tenascin N): (TS26, RT-PCR) PMID:31397024; (TS25, RNA in situ) PMID:19489959; 1 more
- Twist1 (twist basic helix-loop-helix transcription factor 1): (TS23, RNA in situ) PMID:34878091; (TS24, RNA in situ) PMID:10704861
- Zic1 (zinc finger protein of the cerebellum 1): (TS24, RNA in situ) PMID:31351040; (TS26, RNA in situ) PMID:31351040

Structure: parietal bone
Identifier: EMAPA:18715
Parent terms: is a head bone; part of vault of skull
